# Hyperparathyroidism-Jaw Tumor Syndrome

Organism: Homo sapiens
Source: DisGeNET, all sources
Class: Neoplastic Process

Score 0.3 or more (1):
CDC73

Score below 0.1, mostly text-mined (11):
MEN1, HPT, RET, CDKN1B, CASR, FGFR1, PTH, PCLAF, PAF1, MIB1, FUZ

UMLS: C1704981
